Organism: Homo sapiens
Source: MSigDB 2026.2.Hs, KEGG MEDICUS pathways

Members (33):
- KDR (kinase insert domain receptor)
- TUBA1C (tubulin alpha 1c)
- TUBB2A (tubulin beta 2A class IIa)
- SPTBN1 (spectrin beta, non-erythrocytic 1)
- SPTAN1 (spectrin alpha, non-erythrocytic 1)
- ACTG1 (actin gamma 1)
- TUBA3C (tubulin alpha 3c)
- TUBB1 (tubulin beta 1 class VI)
- SPTBN4 (spectrin beta, non-erythrocytic 4)
- ACTB (actin beta)
- L1CAM (L1 cell adhesion molecule)
- TUBA3D (tubulin alpha 3d)
- TUBA1B (tubulin alpha 1b)
- TUBB8 (tubulin beta 8 class VIII)
- TUBA8 (tubulin alpha 8)
- TUBA3E (tubulin alpha 3e)
- TUBA4A (tubulin alpha 4a)
- ANK3 (ankyrin 3)
- MAP2 (microtubule associated protein 2)
- ANK2 (ankyrin 2)
- FGFR2 (fibroblast growth factor receptor 2)
- TUBB4B (tubulin beta 4B class IVb)
- CNTN2 (contactin 2)
- EZR (ezrin)
- TUBB3 (tubulin beta 3 class III)
- SPTBN2 (spectrin beta, non-erythrocytic 2)
- TUBB4A (tubulin beta 4A class IVa)
- CNTN1 (contactin 1)
- TUBB (tubulin beta class I)
- TUBA1A (tubulin alpha 1a)
- TUBB2B (tubulin beta 2B class IIb)
- SPTBN5 (spectrin beta, non-erythrocytic 5)
- TUBB6 (tubulin beta 6 class V)

Set: KEGG_MEDICUS_REFERENCE_L1CAM_INTERACTIONS
Pathway Definition from KEGG: (L1CAM,CNTN1/2) == L1CAM -> (ANK2/3+SPTAN1+SPTBN),(EZR+ACTB,ACTG1),(FGFR2,KDR),(MAP2+(TUBA+TUBB)). L1CAM interactions. Pathway ID: N01934. Pathway type: Reference. Pathway class: nt06546 IgSF CAM signaling.
Exact source: N01934
